Organism: Macaca mulatta
Source: Gene Ontology annotations
Aspect: biological process
Evidence codes: IEA electronic annotation

Genes annotated directly (2):
- EMP2 (epithelial membrane protein 2): involved in, IEA
- TLE6 (TLE family member 6, subcortical maternal complex member): involved in, IEA

GO term: embryonic process involved in female pregnancy
A reproductive process occurring in the embryo or fetus that allows the embryo or fetus to develop within the mother.
Identifier: GO:0060136
Parent terms: is a multicellular organismal reproductive process; part of female pregnancy; part of embryo development ending in birth or egg hatching
